Disease: visceral heterotaxy
Species: Danio rerio
Database: Alliance of Genome Resources disease annotations
Description: A physical disorder characterized by the abnormal distribution of the major visceral organs within the chest and abdomen.
Identifier: DOID:0050545
Synonyms: asplenia syndrome; asplenia syndromes; asplenia with cardiovascular anomalies; bilateral right-sidedness sequence; heterotaxia; heterotaxia syndrome
Parent terms: is a physical disorder; is a congenital heart disease; is a syndrome; is a splenic disease; is a Multiple Abnormalities
Child terms with annotated genes: visceral heterotaxy 1 (1); visceral heterotaxy 4 (1); right atrial isomerism (3); visceral heterotaxy 5 (4); Visceroatrial Heterotaxy, Autosomal Recessive (7)
Evidence codes: IEA electronic annotation; TAS traceable author statement

Associated genes (39):
- acvr2ba (activin A receptor type 2Ba): implicated via orthology, IEA based on ACVR2B (Hsa), Acvr2b (Mmu)
- anks6 (ankyrin repeat and sterile alpha motif domain containing 6): implicated via orthology, IEA based on Anks6 (Mmu)
- ap1b1 (adaptor related protein complex 1 subunit beta 1): implicated via orthology, IEA based on Ap1b1 (Mmu)
- bicc1a (BicC family RNA binding protein 1a): implicated via orthology, IEA based on Bicc1 (Mmu)
- bicc1b (BicC family RNA binding protein 1b): implicated via orthology, IEA based on Bicc1 (Mmu)
- cc2d1a (coiled-coil and C2 domain containing 1A): implicated, TAS PMID:33196317; TAS (phk1) PMID:33196317
- cc2d2a (coiled-coil and C2 domain containing 2A): implicated via orthology, IEA based on Cc2d2a (Mmu)
- ccdc39 (coiled-coil domain 39 molecular ruler complex subunit): implicated via orthology, IEA based on Ccdc39 (Mmu)
- cep290 (centrosomal protein 290): implicated via orthology, IEA based on Cep290 (Mmu)
- cfap53 (cilia and flagella associated protein 53): implicated, TAS (hu10478) PMID:26531781
- ciroz (ciliated left-right organizer protein containing ZP-N domains): implicated via orthology, IEA based on Ciroz (Mmu)
- cox5aa (cytochrome c oxidase subunit 5Aa): implicated, TAS PMID:31094706
- cplane2 (ciliogenesis and planar polarity effector 2): implicated via orthology, IEA based on Cplane2 (Mmu)
- daw1 (dynein assembly factor with WD repeats 1): implicated via orthology, IEA based on Daw1 (Mmu)
- dnaaf3 (dynein axonemal assembly factor 3): implicated via orthology, IEA based on Dnaaf3 (Mmu)
- dnah5 (dynein, axonemal, heavy chain 5): implicated via orthology, IEA based on Dnah5 (Mmu)
- dnah9l (dynein, axonemal, heavy polypeptide 9 like): implicated via orthology, IEA based on Dnah11 (Mmu)
- dnai1.1 (dynein, axonemal, intermediate chain 1, paralog 1): implicated via orthology, IEA based on Dnai1 (Mmu)
- dnai1.2 (dynein, axonemal, intermediate chain 1, paralog 2): implicated via orthology, IEA based on Dnai1 (Mmu)
- drc1 (dynein regulatory complex subunit 1 homolog (Chlamydomonas)): implicated via orthology, IEA based on Drc1 (Mmu)
- foxh1 (forkhead box H1): implicated via orthology, IEA based on Foxh1 (Mmu)
- ift74 (intraflagellar transport 74): implicated via orthology, IEA based on Ift74 (Mmu)
- megf8 (multiple EGF-like-domains 8): implicated via orthology, IEA based on Megf8 (Mmu)
- mmp21 (matrix metallopeptidase 21): implicated via orthology, IEA based on Mmp21 (Mmu)
- mtrr (5-methyltetrahydrofolate-homocysteine methyltransferase reductase): implicated, TAS PMID:31094706
- odad2 (outer dynein arm docking complex subunit 2): implicated via orthology, IEA based on Odad2 (Mmu)
- osbpl1a (oxysterol binding protein-like 1A): implicated, TAS PMID:31094706
- pcsk5a (proprotein convertase subtilisin/kexin type 5a): implicated via orthology, IEA based on Pcsk5 (Mmu)
- pcsk5b (proprotein convertase subtilisin/kexin type 5b): implicated via orthology, IEA based on Pcsk5 (Mmu)
- phka2 (phosphorylase kinase, alpha 2 (liver)): implicated, TAS PMID:31094706
- psme4a (proteasome activator subunit 4a): implicated via orthology, IEA based on Psme4 (Mmu)
- psme4b (proteasome activator subunit 4b): implicated via orthology, IEA based on Psme4 (Mmu)
- rfx3 (regulatory factor X, 3 (influences HLA class II expression)): implicated via orthology, IEA based on Rfx3 (Mmu)
- si:dkey-233k19.3 (si:dkey-233k19.3): implicated via orthology, IEA based on Dnah11 (Mmu)
- slit2 (slit homolog 2 (Drosophila)): implicated via orthology, IEA based on Slit2 (Mmu)
- tafazzin (tafazzin, phospholipid-lysophospholipid transacylase): implicated, TAS PMID:31094706
- tbc1d32 (TBC1 domain family, member 32): implicated via orthology, IEA based on Tbc1d32 (Mmu)
- tmem67 (transmembrane protein 67): implicated via orthology, IEA based on Tmem67 (Mmu)
- zic3 (zic family member 3 heterotaxy 1 (odd-paired homolog, Drosophila)): implicated, TAS PMID:22285814 | implicated via orthology, IEA based on Zic3 (Mmu)

Further genes annotated to more specific terms (8):
- cfap45 (cilia and flagella associated protein 45)
- cfap52 (cilia and flagella associated protein 52)
- dand5 (DAN domain BMP antagonist family member 5)
- gdf3 (growth differentiation factor 3)
- mns1 (meiosis-specific nuclear structural 1)
- ndr1 (nodal-related 1)
- ndr2 (nodal-related 2)
- spaw (southpaw)
